Organism: Canis lupus familiaris
Source: Gene Ontology annotations
Aspect: biological process
Evidence codes: IEA electronic annotation

Genes annotated directly (1):
- BCO2 (beta-carotene oxygenase 2): involved in, IEA

GO term: xanthophyll catabolic process
The chemical reactions and pathways resulting in the breakdown of xanthophylls, oxygen-containing carotenoids.
Identifier: GO:0016124
Synonyms: xanthophyll breakdown; xanthophyll catabolism; xanthophyll degradation
Parent terms: is a carotenoid catabolic process; is a xanthophyll metabolic process
